PMC8740228-Table 1.docx-0-WMLs Up-regulated Proteins 1
Homo sapiens, Enrichr library Rummagene signatures

Study: PMC8740228
Set type: gene sets mined from supplementary tables of open-access papers
Resource: https://rummagene.com/

Labelled up (233):
ALCAM, GPM6A, OMG, TNR, ENOPH1, ATP2A2, CYB5R3, PPP1CB, OPCML, RAD23B, CAP1, ACTR1A, DDAH2, DPYSL5, VDAC1, TF, RHOB, NPTN, CBR1, RALA, RAP1A, DLAT, TNC, CD99L2, NUTF2,
CRK, ENPP6, FTH1, PEBP1, RAB21, RHOA, TPI1, PURA, FSCN1, DLST, BIN1, GATM, SRI, ANLN, PLS3, NCDN, NME1-NME2, DCTN2, ATP5F1D, HINT1, NME2, ESD, SERPINB6, TALDO1, UBE2L5,
PIP4K2A, NSF, TRIM2, NUCLEOLIN, ACTN1, HK1, PABPC1, SH3GLB2, CAMK2A, SLC3A2, BCAN, MAOB, ATP1A3, AP2A2, ATP5F1B, UCHL1, ATP1A2, PDE1B, GFAP, ATP5F1A, CYCS, HSPA12A, SRP14, EHD3, SIRPA,
KYAT1, HSPB1, LAMP2, CDC42, GLO1, AP2A1, ANP32A, NAPB, SNAP25, SEPTIN11, PLIN3, PAFAH1B1, RAB3A, GNAO1, TPPP, UQCRC2, PEA15, ANK2, CS, PRRT2, IAH1, MT-CO2, APOE, TKT, DYNLRB1,
YWHAQ, CNDP1, ATP5MGL, RNH1, GNPDA1, ATP1B1, SLC2A1, CRKL, HEBP1, ENPP2, CFL2, NPM2, HAPLN2, RHOG, ATP5PB, QDPR, EEF1A2, SYN1, ST13P4, ERMN, ATP1A1, BCAS1, ATP1B2, DNM1L, UQCRC1,
SET, NDUFV1, CYRIB, IDH3A, LHPP, SLC1A2, NDUFA5, MAP4, APMAP, SIRT2, AP2B1, TOMM70, HNRNPD, CD9, SLC1A3, RDX, GSN, SRSF3, ARHGDIA, VAMP2, ATP5MG, MAG, FNTA, RAC1, PFN1,
CA2, FARSB, CYB5R2, TUBB3, CYFIP2, ATP5PD, GRHPR, LZIC, SCRN1, ALAD, CLTA, CTNNA2, ATP2B1, AP2M1, NME2P1, SH3GL2, FGF1, SOD1, HSPA2, STX1B, HEPACAM, SDHA, ST13, LGALS3BP, ACAT2,
AHCY, MAP2, S100A13, ATP5PO, VDAC2, VCAN, DPYSL2, SLC25A5, MYH9, SLC1A4, PFKM, CACNA2D1, GM2A, UBE2L3, MAT2B, S100B, NDUFS1, CKMT1B, CPPED1, CAP2, PFKP, PCSK1N, CKMT1A, PREP, CSRP1,
CNTN2, PFDN6, HYOU1, PABPC3, NDUFV2, SLC25A4, PPIA, ENDOD1, SETSIP, CUTA, ANP32CP, CLIC4, NAPA, ANXA11, SNAP91, STAM, CADM4, PFDN5, ST13P5, STXBP1, ANXA7, PFDN2, PCBP1, STMN1, SEPTIN3,
ATP5F1C, CAND1, CLU, NAPG, STX1A, PSAP, ALDH1A1, GLTP
